morphogenesis of a branching epithelium
Homo sapiens, Gene Ontology annotations

The process in which the anatomical structures of a branched epithelium are generated and organized.

Identifier: GO:0061138
Parent terms: is a morphogenesis of a branching structure; is a morphogenesis of an epithelium
Child terms with annotated genes: branching morphogenesis of an epithelial tube (58); branching involved in prostate gland morphogenesis (2); branching involved in salivary gland morphogenesis (1); dichotomous subdivision of an epithelial terminal unit (3); lateral sprouting from an epithelium (2); branch elongation of an epithelium (4); branching involved in labyrinthine layer morphogenesis (1)
Aspect: biological process
Evidence codes: IEA electronic annotation; ISS sequence or structural similarity

Genes annotated directly (3):
- SOX9 (SRY-box transcription factor 9): involved in, ISS
- BTBD7 (BTB domain containing 7): involved in, IEA
- SOX8 (SRY-box transcription factor 8): involved in, ISS

Further genes annotated to more specific terms (57):
- KDR (kinase insert domain receptor)
- FGF2 (fibroblast growth factor 2)
- CITED1 (Cbp/p300 interacting transactivator with ED-rich tail 1)
- GDF2 (growth differentiation factor 2)
- MYC (MYC proto-oncogene, bHLH transcription factor)
- EPHA2 (EPH receptor A2)
- NKX3-1 (NK3 homeobox 1)
- SEMA3E (semaphorin 3E)
- MIR15B (microRNA 15b)
- TCF21 (transcription factor 21)
- PKHD1 (PKHD1 ciliary IPT domain containing fibrocystin/polyductin)
- NOTCH4 (notch receptor 4)
- BMP4 (bone morphogenetic protein 4)
- SLIT2 (slit guidance ligand 2)
- SIX1 (SIX homeobox 1)
- GLI2 (GLI family zinc finger 2)
- WT1 (WT1 transcription factor)
- GDNF (glial cell derived neurotrophic factor)
- MET (MET proto-oncogene, receptor tyrosine kinase)
- NRP1 (neuropilin 1)
- HOXA11 (homeobox A11)
- SFRP2 (secreted frizzled related protein 2)
- BMP2 (bone morphogenetic protein 2)
- PAK1 (p21 (RAC1) activated kinase 1)
- COL4A1 (collagen type IV alpha 1 chain)
- NKX2-1 (NK2 homeobox 1)
- CASR (calcium sensing receptor)
- PAX8 (paired box 8)
- PKD1 (polycystin 1, transient receptor potential channel interacting)
- SALL1 (spalt like transcription factor 1)
- FGFR2 (fibroblast growth factor receptor 2)
- HS3ST3B1 (heparan sulfate-glucosamine 3-sulfotransferase 3B1)
- HS3ST3A1 (heparan sulfate-glucosamine 3-sulfotransferase 3A1)
- PAX2 (paired box 2)
- MIR16-1 (microRNA 16-1)
- EDNRA (endothelin receptor type A)
- DLL4 (delta like canonical Notch ligand 4)
- ENG (endoglin)
- FOXD1 (forkhead box D1)
- VEGFA (vascular endothelial growth factor A)
- CELSR1 (cadherin EGF LAG seven-pass G-type receptor 1)
- TMEM59L (transmembrane protein 59 like)
- TBX2 (T-box transcription factor 2)
- CTSZ (cathepsin Z)
- NPNT (nephronectin)
- FGF10 (fibroblast growth factor 10)
- CTSH (cathepsin H)
- TGFBR2 (transforming growth factor beta receptor 2)
- FGF1 (fibroblast growth factor 1)
- NRARP (NOTCH regulated ankyrin repeat protein)
- MKS1 (MKS transition zone complex subunit 1)
- LHX1 (LIM homeobox 1)
- PKD2 (polycystin 2, transient receptor potential cation channel)
- RASIP1 (Ras interacting protein 1)
- SHH (sonic hedgehog signaling molecule)
- HOXD11 (homeobox D11)
- TIE1 (tyrosine kinase with immunoglobulin like and EGF like domains 1)
